Set: pou3f2
Species: Homo sapiens
Database: Harmonizome dataset GeneRIF Biological Term Annotations
Description: POU class 3 homeobox 2. This gene encodes a member of the POU-III class of neural transcription factors. The encoded protein is involved in neuronal differentiation and enhances the activation of corticotropin-releasing hormone regulated genes. Overexpression of this protein is associated with an increase in the proliferation of melanoma cells. [provided by RefSeq, Mar 2012] (NCBI Entrez Gene Database, 5454)
Set type: biological term
Association: gene-biological term associations from literature-supported statements describing functions of genes
Measurement: association by literature curation

Genes (2):
- KITLG (KIT ligand)
- POU3F2 (POU class 3 homeobox 2)
